# rRNA (adenine-N6,N6-)-dimethyltransferase activity

Organism: Homo sapiens
Source: Gene Ontology annotations
Aspect: molecular function
Evidence codes: EXP inferred from experiment; IBA biological aspect of ancestor; IDA direct assay; IEA electronic annotation

Catalysis of the dimethylation of two adjacent adenine residues in a rRNA, using S-adenosyl-L-methionine as a methyl donor.

Genes annotated directly (4):
- DIMT1 (DIM1 rRNA methyltransferase and ribosome maturation factor): enables, EXP PMID:25851604; IEA; IBA
- METTL25B (methyltransferase like 25B): enables, IEA
- TFB1M (transcription factor B1, mitochondrial): enables, EXP PMID:12496758; EXP PMID:23303773; IDA PMID:31251801; IEA; 1 more
- TFB2M (transcription factor B2, mitochondrial): enables, IEA; IBA

Identifier: GO:0000179
Synonyms: 18S rRNA dimethylase activity; dimethyladenosine transferase activity; S-adenosylmethionine-6-N', N'-adenosyl(rRNA) dimethyltransferase activity
Parent terms: is a N-methyltransferase activity; is a rRNA (adenine) methyltransferase activity
Child terms with annotated genes: 18S rRNA (adenine(1779)-N(6)/adenine(1780)-N(6))-dimethyltransferase activity (1)
